Set: Human rhinovirus A53 2C (P2-C)
Species: Homo sapiens
Database: Enrichr library Virus-Host PPI P-HIPSTer 2020
Set type: human proteins that interact, or are predicted to interact, with a virus or viral protein
Resource: http://phipster.org/

Genes (31):
- AFG2B (AAA ATPase AFG2B)
- ATAD3A (ATPase family AAA domain containing 3A)
- ATM (ATM serine/threonine kinase)
- BRCA1 (BRCA1 DNA repair associated)
- CSNK2A1 (casein kinase 2 alpha 1)
- FN1 (fibronectin 1)
- GRB2 (growth factor receptor bound protein 2)
- MSN (moesin)
- PAICS (phosphoribosylaminoimidazole carboxylase and phosphoribosylaminoimidazolesuccinocarboxamide synthase)
- PKM (pyruvate kinase M1/2)
- PSMC1 (proteasome 26S subunit, ATPase 1)
- PSMC4 (proteasome 26S subunit, ATPase 4)
- RAD23B (RAD23 nucleotide excision repair protein B)
- SFN (stratifin)
- SPG7 (SPG7 matrix AAA peptidase subunit, paraplegin)
- SRC (SRC proto-oncogene, non-receptor tyrosine kinase)
- STAT1 (signal transducer and activator of transcription 1)
- STAT3 (signal transducer and activator of transcription 3)
- TAP2 (transporter 2, ATP binding cassette subfamily B member)
- TERF1 (telomeric repeat binding factor 1)
- TERF2 (telomeric repeat binding factor 2)
- TK1 (thymidine kinase 1)
- UBC (ubiquitin C)
- UBD (ubiquitin like modifier D)
- VCP (valosin containing protein)
- YWHAB (tyrosine 3-monooxygenase/tryptophan 5-monooxygenase activation protein beta)
- YWHAE (tyrosine 3-monooxygenase/tryptophan 5-monooxygenase activation protein epsilon)
- YWHAG (tyrosine 3-monooxygenase/tryptophan 5-monooxygenase activation protein gamma)
- YWHAH (tyrosine 3-monooxygenase/tryptophan 5-monooxygenase activation protein eta)
- YWHAQ (tyrosine 3-monooxygenase/tryptophan 5-monooxygenase activation protein theta)
- YWHAZ (tyrosine 3-monooxygenase/tryptophan 5-monooxygenase activation protein zeta)
